GO term: N-acylsphingosine galactosyltransferase activity
Species: Macaca mulatta
Database: Gene Ontology annotations
Description: Catalysis of the reaction: N-acylsphing-4-enine + UDP-alpha-D-galactose = a beta-D-galactosyl-(1<->1')-N-acylsphing-4-enine + H+ + UDP.
Identifier: GO:0003851
Synonyms: 2-hydroxyacylsphingosine 1-beta-galactosyltransferase activity
Parent terms: is a UDP-galactosyltransferase activity
Aspect: molecular function
Evidence codes: IBA biological aspect of ancestor; IEA electronic annotation

Genes annotated directly (1):
- UGT8 (UDP glycosyltransferase 8): enables, IEA; IBA
